Gene list: steroid catabolic process
Species: Homo sapiens
Database: Harmonizome dataset GO Biological Process Annotations 2025
Description: The chemical reactions and pathways resulting in the breakdown of steroids, compounds with a 1,2,cyclopentanoperhydrophenanthrene nucleus. (Gene Ontology, GO_0006706)
Link: http://amigo.geneontology.org/amigo/term/GO:0006706
Set type: biological process
Association: gene-biological process associations from curated gene annotations
Measurement: association by literature curation

Genes (14):
- CXXC1 (CXXC finger protein 1)
- CYP19A1 (cytochrome P450 family 19 subfamily A member 1)
- CYP1A2 (cytochrome P450 family 1 subfamily A member 2)
- CYP24A1 (cytochrome P450 family 24 subfamily A member 1)
- CYP27B1 (cytochrome P450 family 27 subfamily B member 1)
- CYP3A4 (cytochrome P450 family 3 subfamily A member 4)
- FGF23 (fibroblast growth factor 23)
- HSD11B1 (hydroxysteroid 11-beta dehydrogenase 1)
- HSD17B11 (hydroxysteroid 17-beta dehydrogenase 11)
- HSD17B14 (hydroxysteroid 17-beta dehydrogenase 14)
- HSD17B6 (hydroxysteroid 17-beta dehydrogenase 6)
- STS (steroid sulfatase)
- SULT1E1 (sulfotransferase family 1E member 1)
- YWHAH (tyrosine 3-monooxygenase/tryptophan 5-monooxygenase activation protein eta)
